medium-chain fatty acyl-CoA dehydrogenase activity
Rattus norvegicus, Gene Ontology annotations

Catalysis of the reaction: a medium-chain 2,3-saturated fatty acyl-CoA + H+ + oxidized [electron-transfer flavoprotein] = a medium-chain trans-(2E)-enoyl-CoA + reduced [electron-transfer flavoprotein]. A medium-chain fatty acid has an aliphatic tail containing 6 to 12 carbons.

Identifier: GO:0070991
Synonyms: MCAD activity
Parent terms: is a acyl-CoA dehydrogenase activity
Aspect: molecular function
Evidence codes: IBA biological aspect of ancestor; IEA electronic annotation; ISO sequence orthology

Genes annotated directly (3):
- Acad11 (acyl-CoA dehydrogenase family, member 11): enables, IEA; ISO
- Acad9 (acyl-CoA dehydrogenase family, member 9): enables, IEA; ISO
- Acadm (acyl-CoA dehydrogenase medium chain): enables, IEA; IBA; ISO

Genes annotated directly: enables, IEA (5):
Acadl, Acads, Acadsb, Acadvl, Ivd
